Organism: Xenopus tropicalis
Source: Alliance of Genome Resources disease annotations
Evidence codes: IEA electronic annotation

Associated genes (10):
- btbd9 (BTB (POZ) domain containing 9): implicated via orthology, IEA based on BTBD9 (Dme), Btbd9 (Mmu)
- cnp (2',3'-cyclic nucleotide 3' phosphodiesterase): marker via orthology, IEA based on CNP (Hsa)
- meis1 (Meis homeobox 1): implicated via orthology, IEA based on CUP9 (Sce), Meis1 (Mmu), unc-62 (Cel)
- meis2 (Meis homeobox 2): implicated via orthology, IEA based on CUP9 (Sce), unc-62 (Cel)
- meis3 (Meis homeobox 3): implicated via orthology, IEA based on CUP9 (Sce), unc-62 (Cel)
- pknox1 (PBX/knotted 1 homeobox 1): implicated via orthology, IEA based on CUP9 (Sce)
- pknox2 (PBX/knotted 1 homeobox 2): implicated via orthology, IEA based on CUP9 (Sce), unc-62 (Cel)
- ptprd (protein tyrosine phosphatase receptor type D): marker via orthology, IEA based on Ptprd (Rno)
- slc11a2 (solute carrier family 11 member 2): marker via orthology, IEA based on SLC11A2 (Hsa)
- tf (transferrin): implicated via orthology, IEA based on TF (Hsa)

Disease: restless legs syndrome
A central nervous system disease characterized by throbbing, pulling creeping or other unpleasant sensations in the legs and the irresistible urge to move them.
Identifier: DOID:0050425
Synonyms: Ekbom syndrome; hereditary acromelalgia; PERIODIC LIMB MOVEMENTS IN SLEEP; Restless Legs; Restless Leg Syndrome; WED
Parent terms: is a syndrome; is a Intrinsic Sleep Disorders; is a Parasomnias
